Organism: Homo sapiens
Source: Harmonizome dataset GAD Gene-Disease Associations
Set type: disease
Association: gene-disease associations curated from genetic association studies
Measurement: genetic association by data aggregation from genome-wide association and other genetic association studies

Genes (7):
- AKAP12 (A-kinase anchoring protein 12)
- AMPH (amphiphysin)
- NEIL3 (nei like DNA glycosylase 3)
- NRXN3 (neurexin 3)
- PIK3C2B (phosphatidylinositol-4-phosphate 3-kinase catalytic subunit type 2 beta)
- RAB3GAP2 (RAB3 GTPase activating non-catalytic protein subunit 2)
- STAB2 (stabilin 2)

Gene list: abdominal fat
disease cluster belonging to disease group metabolic (Genetic Association Database)
